Organism: Drosophila melanogaster
Source: Gene Ontology annotations
Aspect: biological process
Evidence codes: IDA direct assay; IMP mutant phenotype

Genes annotated directly (5):
- Chd64 (Chd64): involved in, IMP PMID:17956872
- Fkbp39 (FK506-binding protein 39kD): involved in, IMP PMID:17956872
- ftz-f1 (ftz transcription factor 1): involved in, IMP PMID:21832074
- gce (germ cell-expressed bHLH-PAS): involved in, IMP PMID:26161662; IDA PMID:30455350
- Nup358 (Nucleoporin 358kD): involved in, IMP PMID:27979731

GO term: juvenile hormone mediated signaling pathway
The series of molecular signals initiated by a juvenile hormone binding to its receptor, a bHLH-PAS transcription factor, to regulate gene expression.
Identifier: GO:0035626
Synonyms: juvenile hormone mediated signalling pathway; juvenile hormone-mediated signaling pathway
Parent terms: is a hormone-mediated signaling pathway; is a intracellular receptor signaling pathway
